PMC7024013-NIHMS1541229-supplement-4.csv--RhoA Up
Homo sapiens, Enrichr library Rummagene signatures

Study: PMC7024013
Set type: gene sets mined from supplementary tables of open-access papers
Resource: https://rummagene.com/

Labelled up (61):
- CCK (cholecystokinin)
- EPHA2 (EPH receptor A2)
- IL33R (interleukin 33 receptor)
- FHL1 (four and a half LIM domains 1)
- CXCL5 (C-X-C motif chemokine ligand 5)
- MCM3 (minichromosome maintenance complex component 3)
- SINHCAF (SIN3-HDAC complex associated factor)
- CD55 (CD55 molecule (Cromer blood group))
- CCN2 (cellular communication network factor 2)
- AURKA (aurora kinase A)
- CCN1 (cellular communication network factor 1)
- PRC1 (protein regulator of cytokinesis 1)
- BNC1 (basonuclin zinc finger protein 1)
- CD93 (CD93 molecule)
- TNC (tenascin C)
- HELLS (helicase, lymphoid specific)
- CXCL10 (C-X-C motif chemokine ligand 10)
- NR4A1 (nuclear receptor subfamily 4 group A member 1)
- IER3 (immediate early response 3)
- ACTA1 (actin alpha 1, skeletal muscle)
- CHRNB1 (cholinergic receptor nicotinic beta 1 subunit)
- ELL2 (elongation factor for RNA polymerase II 2)
- MTM1 (myotubularin 1)
- NGEF (neuronal guanine nucleotide exchange factor)
- PTGS2 (prostaglandin-endoperoxide synthase 2)
- DUSP1 (dual specificity phosphatase 1)
- EREG (epiregulin)
- CXCL6 (C-X-C motif chemokine ligand 6)
- DNAAF10 (dynein axonemal assembly factor 10)
- PLAUR (plasminogen activator, urokinase receptor)
- GJA1 (gap junction protein alpha 1)
- RRM1 (ribonucleotide reductase catalytic subunit M1)
- PDLIM1 (PDZ and LIM domain 1)
- RRP12 (ribosomal RNA processing 12 homolog)
- DUSP9 (dual specificity phosphatase 9)
- CDC6 (cell division cycle 6)
- ASF1B (anti-silencing function 1B histone chaperone)
- ECT2 (epithelial cell transforming 2)
- GMNN (geminin DNA replication inhibitor)
- ADORA2B (adenosine A2b receptor)
- SERPINE1 (serpin family E member 1)
- PKIA (cAMP-dependent protein kinase inhibitor alpha)
- CXCL3 (C-X-C motif chemokine ligand 3)
- ACKR3 (atypical chemokine receptor 3)
- ORC1 (origin recognition complex subunit 1)
- CAVIN2 (caveolae associated protein 2)
- DNA2 (DNA replication helicase/nuclease 2)
- CXCL1 (C-X-C motif chemokine ligand 1)
- RRM2 (ribonucleotide reductase regulatory subunit M2)
- CXCL2 (C-X-C motif chemokine ligand 2)
- PA2G4 (proliferation-associated 2G4)
- CCL2 (C-C motif chemokine ligand 2)
- MSLN (mesothelin)
- TNFAIP3 (TNF alpha induced protein 3)
- CD44 (CD44 molecule (IN blood group))
- NHP2 (NHP2 ribonucleoprotein)
- THBD (thrombomodulin)
- AQP1 (aquaporin 1 (Colton blood group))
- FOSL1 (FOS like 1, AP-1 transcription factor subunit)
- TNFRSF21 (TNF receptor superfamily member 21)
- CCL7 (C-C motif chemokine ligand 7)
